GOMF_HETEROCYCLIC_COMPOUND_BINDING
Homo sapiens, MSigDB 2026.2.Hs, GO molecular function

heterocyclic compound binding

Exact source: GO:1901363

Members (1896):
P4HA2 HSP90AA4P DNAH14 DDX21 MCM4 TIE1 TGM2 OAS1 ABCD2 STK10 ASS1 ILK EIF2S3B WNK3 PDGFRA HIPK3 PRKD1 ZRANB3 RAB40AL FGFR2 STK3 GARS1 SPTLC3 GTPBP1 PRKACB
KIF18A DUS2 ERAS GNAT3 HTR2B MAPK8 GRK2 DNAH9 ARF1 GOT1L1 ABCB8 ACTC1 DHCR24 ATP5F1B PANK2 P4HA3 PRKAA1 TESK2 MCM3 DDX20 HSPA2 ATP1A4 RECQL DDR2 RAD54L2
ATP2A1 SHMT2 PGK2 DDX17 CAMKK2 EPRS1 PRKCQ DGUOK PPIP5K1 LARS1 STK33 RAP1BL ASPDH CTH CDK12 RAB6B CHUK POLR2D SCP2 MAST2 ATAD3A SLC6A4 CDKL2 DAPK1 SLC22A4
OGFOD3 FIGNL2 RAF1 WARS1 BMPR2 NAT10 LMTK3 CHD6 EHHADH ATL3 DCTPP1 EPHA6 PRKAG2 TUBB6 TOR3A IARS2 DUOX1 PRIM1 HARS1 TYK2 NT5C2 TTBK2 KIF15 PRKCE AARS2
TRNT1 DDX54 DIRAS2 DHX37 CARS2 RAB29 NDUFS2 MMACHC EEF1A2 ABCF3 EARS2 NTRK1 DDX18 MDN1 PC DDX49 PDE4B PAK2 CXXC5 CNGA4 ATP5F1A ERCC6L RAP2A NAV3 AKR7A3
ACVR2B ATP2A2 RABL2A GRK3 MAP3K12 DHFR RAB5A FARS2 CISD1 SQOR KIF3B KYAT1 TTN MAP3K21 RUNX3 RND3 DSTYK HLCS FABP1 ROCK2 GNAI3 SUCLA2 RAPGEF2 POR ETFA
ACVR1C POLA1 ABCB1 GUCY2C CRYM RHOBTB1 HK2 DHRS3 LARS2 DIRAS1 ACOT12 IRAK3 RAB33A SMC1A SEPHS2 ATP13A3 ITM2C RAB14 NKIRAS1 PRKCH TXNRD2 SMCHD1 CAMK2G ZBTB21 HSP90B2P
GNAT2 CDK18 MYO7B ABCA10 DECR1 SULT2A1 CDC42 MAP2K4 RHOC PDE6G P4HTM CRACR2A NUBP1 TK2 EHD2 CDK19 TUBA4B ATAD3C RPS6KB1 PARP15 CRCP RUVBL1 KSR2 CSNK1G2 SPG7
RERG STK35 MYH11 MYO1B MYO19 GNA15 HSPA7 SIRT5 MOS CDK8 GRK1 ATL2 LMTK1 OGFOD2 SMARCAL1 MYH1 OXSR1 DNAH1 DNAH10 SARS1 STK32A DDX51 CYBB GNAO1 OAT
PNP PEX1 PDE5A GIMAP8 ACLY ECI2 MX1 MMAB OARD1 STK17A EFL1 EPHB3 ZBTB33 SEC14L2 MBD1 CSNK2A2 CDX1 ATP1A2 GALK1 DDX27 RAB17 SUCLG2 CPS1 PARP9 RAB6A
PMS1 TAOK3 PARP14 PANK1 CHTF18 HSPH1 MYO1G RHOT2 STK39 RALB KARS1 ABCC11 CNGA1 ATP6V1B2 HIPK4 CLPB SEPTIN2 TYMS HSP90AA1 NDUFV1 TRIO TRIM23 GNA14 NOS2 NEK5
SUPV3L1 ABCA8 UPF1 MCM8 POLQ DHX36 ARL13B P2RX1 PRKACG UROS PDE10A CHTOP MTARC2 EP400 ALK SPEG PRKG2 GBP4 CDKL1 CLK2 TSSK3 CAMKK1 ATP1A1 GCDH HTR1A
HUNK PAK5 LBR RPS6KA3 DDX39A P2RX6 HDC HACL1 FOLR1 GUF1 MYO1D APLF NEK1 RABL6 TNK2 RAC1 DDX46 THNSL2 MYO3B ASCC3 HSD11B1 ERBB4 PEX6 PRKCA ATP2C2
HACL2 SAMHD1 EIF2AK1 AAK1 FCSK PIM1 STARD9 DHX58 MYO1H SCYL2 POMK RUNX2 NADSYN1 STK17B TNK1 NTRK2 MAP3K7 MYH8 NRAS ANKK1 POLR3B UHMK1 MYH2 RIPK4 GCLC
RAB37 NAA80 NKIRAS2 CSNK2A1 GSPT1 GNAS MTHFD1L AIFM1 RHOG ALDH2 GSS IDE GCK FOLR3 TMEM120A HIBADH HSPA9 HSPD1 DDX52 TUBA8 GNL1 MYLK2 ARL6 RARS1 SPO11
DDX55 LRWD1 CCT8L1P MAPK3 ACAD8 PLK4 RAB8B KIF21B BBS12 CDK2 DDX28 CTBP1 HSPE1 ATP4B RASL11B PMS2 MYH3 TEX14 EPHB4 FES CBR4 RHOD SHPRH MAPK11 DNAH5
LSG1 CCT8L2 GBP3 SARS2 PAPSS1 DHDH RAB11A RAB21 ATP10B COQ6 CNGB3 TLK1 DDX41 PRKAR2B ATP8B1 GNAT1 MARS2 P2RX4 PIF1 AARSD1 GIMAP2 PGK1 EPHA8 KIF5B LIMK1
STING1 VRK3 POLR1B RASD2 UCK1 ME3 KIF13B ATL1 PFKFB4 MAK NEK8 MYO18B STK24 SDHA KIF26A RIOK2 CAMK2A CDC42BPG MAPK12 STRADB EIF4A3 MYO9A SEPTIN5 BMPR1A CDK10
RAB8A CHD9 CLPX RAB2B AURKA ERN1 CHRNA2 LTB4R ATAD1 KIF27 DDX43 KIF25 EPHA1 EIF4G1 SOAT1 CFTR KIF18B AARS1 BRAF ABCA4 MKNK1 SIRT2 MYH13 TOP1 CSNK1G1
TYRO3 ARL17B RNASEL DYNC1LI1 RNGTT AK7 STK38L RASL10A LIG1 DDX31 MYO5A CDA EIF2S3 MRPL39 GRK4 DBI DNAH11 APAF1 MCMDC2 FGFR4 BBS10 RECQL4 SYN1 CAMKV MTR
ERO1B DCLK2 CENPE PAPSS2 RRAS2 MASTL MYO9B STK32C STK25 LCK ARL15 CBR3 ATP2B2 ABL2 SEPTIN12 DHTKD1 ATP7A MYO1E CDK4 SCYL1 RAB28 MSH4 KIF1A CHDH FGR
AFM ALDH1A1 RAD51D FARSB FMO4 RARA PNKP AGXT2 SRCAP PRKAG3 CDKL4 RAD51B THG1L GTPBP8 TARS2 DDX3X MAP3K2 RAB30 RAD54L ERH PGD PRKCI MAPK1 SEPTIN3 ACAT1
MERTK HSP90AB3P DDO ARL8A ABCC10 PSMC3 KIFC1 PSMC5 RAB1B IDH3B MAP2K3 DDX53 MET CSK NEK3 TUBD1 DNM1 FIGN RAB32 TNNI3K MAP4K1 EIF2B2 DTYMK GCH1 RBKS
RRAD SDSL HASPIN MAP3K4 RPS6KA6 PAK3 IGF1R GFOD1 CHD1L RHOB SCG5 POPDC3 MYO3A DNM3 BLK ANXA6 ACACB SCYL3 CDK11B PYGB TDG BMP2K ERCC6L2 RAB9A CDK5
GFOD2 ABCD1 MMUT PDK4 MAPKAPK2 FMO1 TKFC IRGC DDX19A CDK14 SMARCA5 AGAP2 OBSCN PKDCC ALB SWAP70 RAB40C RASL11A ARFIP2 ABCE1 UBA2 IRAK2 TEC SULT1C3 RAC2
PFKM NT5E ABCB5 NOA1 TRPM6 TM7SF2 SGPL1 PPOX TXNRD1 TTBK1 DCLK1 NME7 ABCG8 HSD17B1 PSMC4 PAK6 CIT ATP13A1 DRC11L TARS1 IKBKE MARK2 POLE MSH2 GUK1
CASK HTR3A DNM1P34 P4HA1 GMPPB ARHGAP35 AK1 CAMK1 FOLR2 STK36 ACBD5 HIPK2 TUBA1C PKN1 LDHB HPGD UXS1 ATP8B2 AGAP1 KDM1B CDK6 PHGDH TUBE1 MYO7A INSR
TUBB2A TUFM TUBA1B GAD1 SIK1 NEK11 SLC19A1 EEF2 STK11 AFG1L GSR ETNPPL NUBPL INSRR BLVRA MAP3K14 KIF26B RPS6KL1 CDK1 DHX8 MTHFR MAP3K13 SLK ORC1 IYD
RAP1A TSSK2 NARS2 MAP3K10 CFAP45 STEAP3 MTIF2 ACAD9 FER AGAP3 ATP13A4 HCN1 ENSG00000274276 ATP8A2 ALPK1 RANBP17 H6PD MATK MCM5 RHOU PDE2A PSAT1 TRIT1 VARS1 ACSS1
MMAA NPC1L1 DDX4 EPHA10 NUAK2 DNAH12 CAMK1D CSF1R OGDH APRT HSP90AB2P DUS3L MAST1 HSD11B2 ORC4 WNK4 OLA1 PCYOX1 MAP3K11 PDK3 CHD8 ACOX3 MAP3K5 RIT2 ARL9
SLC12A4 GBP7 RYR1 LRRK2 RABL2B ABCG2 YTHDC2 MYO18A RAB38 DHX30 MAP3K8 VPS4B LYN PRKCZ NLK ARFRP1 MYO6 ID3 PLPBP CDK9 MYH14 DHX16 ARAF RFC5 PRKAR1A
PDXK ALDH18A1 PRKAG1 PDE6H PFKP ZAP70 DNAJA2 RAD51C TCN1 PFKFB3 DUS4L ATP8A1 MAP4K2 AXL HS3ST5 RAP2C HMGCR DMPK TUBB4B BUB1 GFM2 CDK16 WRN SOAT2 RUNX1
ITPK1 SMARCA2 SNRNP200 PSMC6 TOR1B RAB1A NLRP3 TUBB1 BRIP1 ABCC9 MAP3K3 WNK1 STKLD1 MAPK6 MX2 TOR1A RIOK1 CDK7 SIK3 ABCG5 PLOD1 CCT7 PPCDC RAB4A CCT6A
MSH5 NOX5 HSP90AB1 SYN2 ARL3 CNGA3 SEPTIN7 MTHFD1 KIF20B AFG2A HSPA14 CSNK1D RAB40B FARSA MAPK13 IRAK1 DICER1 ROR2 GNL3 PFKFB1 ATAD2 IVD MYH9 RAB10 RAPGEF4
FMO2 TESK1 IDH1 TP53RK PLK5 NEK2 RFC2 GSK3A RAB31 ABCF1 SAR1B PRKG1 PRKACA PAK1 TRPM2 SRMS QARS1 BTK TYW1 PRMT1 RTEL1 LIG4 P3H2 ERN2 NARS1
ULK2 WARS2 DDC QDPR ATAD3B TKTL2 RAB6D CHFR PKN2 CCT2 GADL1 PYGM CCT3 NPR1 CSNK1A1 ADH4 DRG1 ADSS1 ARL4A RAB4B MAP3K20 EPHA7 FMO3 ACTN4 FYN
HTR1E HOXB13 TUBA3D EGLN3 LIG3 TLK2 RAB3C SMARCAD1 TKTL1 GPT GPT2 RAB5C EHD1 GMPS ATAD5 RAB19 AIFM2 P2RX2 POPDC1 KDR PDE4A DHFR2 EPHA2 STYK1 TKT
CD300E ATRX TOP2A JAK3 CRY2 REM2 CDX2 IMPDH2 CPLANE2 AOX1 KCNJ8 TET3 BMPR1B GNAI2 ROCK1 GNL2 SEPTIN9 RHOV RHOH HTR1F TUBB2B DUT CXXC4 DCK FIGNL1
CCT8 IMPDH1 RASD1 EXOSC10 SRP54 CNNM2 NOS1 URGCP HLTF ATP6V1B1 ABCC6 RNF112 HSPA8 GIMAP7 ABCC12 ABCA5 DRC11 YME1L1 MAP4K5 FOXRED2 KHK KYAT3 HFM1 MCM7 MRAS
PSKH1 SCLY ARL1 DDR1 DYRK1A ABCA13 ARF6 PKN3 GART RAB39A TTK SRPRA TET1 STK16 PFKL KIF5C ARL4C CYB5R2 AMHR2 NDUFA13 RAB12 GLYR1 PNPLA8 SIRT4 GAK
ARL5C BCS1L PCK2 RERGL FAM114A2 MAP2K1 MAP4K4 PHYH OGFOD1 MECP2 MAT1A ATP8B3 DDX56 RIT1 KIF4B DIRAS3 EEF1A1 TUBA1A NFS1 ALPK2 MKKS GRK5 RHOQ CD320 SEPTIN1
CAMK1G ACVRL1 STEAP4 DGKZ HSPA1B DMC1 TUBG1 PDPK1 PTK2 N4BP2 KIF5A ARL16 MTRR ABCA7 RICTOR SPAST DLD DHX57 PPP5C CHEK2 POPDC2 RPS6KA1 NOX4 DHX40 PDXDC2P-NPIPB14P
SRL AURKB LONP1 KCNAB1 SMC2 GCAT NOD2 QSOX1 CARS1 PLOD3 AK3 HAO1 STK31 DNAJC27 GMDS XRCC2 PYGL UHRF1 EPHA5 MFN2 DARS1 EEF1A1P5 DDX24 NEK6 RABL3
OGDHL TXK JAK2 SQLE SRD5A1 ABCA9 DDX19B UCP1 EGLN1 CBS ARL5A VRK1 DHFRP1 DARS2 ABCB9 SRPK2 CLK3 DNAH8 ERCC3 KIF11 DDX3Y PLK1 ULK3 RIPK3 GBP1
HSP90AB4P NT5C1B ARL14 AK2 FTCD ATP2B1 NRBP2 CDC42BPB ABCC4 GET3 SIK2 ACOT7 RAB3B ACSS2 WNK2 SPHK1 PAPOLA CYB5R3 TUBB HADH GFER DHCR7 GNAZ CDK15 ABCC3
ACBD3 RHOBTB2 CDC7 FLT1 HADHA STK32B AKT3 DDX59 MAPK14 TGFBR1 TYW1B MAP3K9 MYH7B MAPKAPK5 GIMD1 SYK MAST3 TPK1 RPS6KA5 TWF2 ABCA2 MARK3 PARP1 ABCB10 DYRK4
TAT PRP4K HELZ NRK GNAL GPD1 TWF1 GLDC NLRP1 MYO5B RIMKLB EPHB1 TCN2 GOT2 LANCL2 KIF6 LDHD AFG2B HSP90AA2P CAPRIN1 YES1 RHEB RALA HSPA4 MOV10L1
CCT6B CHD2 RRM1 DNM2 RAB7B ACCS YARS2 SMC1B ABCA1 KCNJ11 MAP3K19 ARL5B UGDH ABCD3 WDR77 MYH15 KIF20A SMARCA1 PANK3 CDC123 FBP1 RHOA RRAGB ARHGEF5 DDX11L8
TARS3 SNRK DYRK1B KSR1 KIF2B KIF17 P2RX7 KATNAL1 RAB40A AFG3L2 GIMAP6 MSH6 FLT4 PRMT5 MYO15A IRGM KIF9 ALAS2 ERCC6 ABCB11 GBP2 RAB22A ABCB6 UST ABCA6
EIF2AK3 RARS2 AGXT TUBA3E PIPOX PASK COASY RAD51 PIP4K2B ALPK3 RHOJ PRPS1 HIPK1 PRKD2 SBK3 GNA11 RAB15 DDX23 FRK TUBA3C LMTK2 CSNK2A3 PPIP5K2 CSNK1E ACADVL
MARK1 ATP2B3 ATP12A MYLK4 TRPV1 OAS2 EPB42 GOT1 HELQ ABCG4 DNAH6 MBD3 MAP2K5 CDC42BPA MORC2 TTPA RAB18 ZBTB38 SIRT7 DDX10 HSD17B8 ACOX1 ATP11B SPR RRAGD
CHORDC1 LCN2 ACBD7 KIT ITM2B SBK1 KIF16B DDX1 TINAG ADSS2 CDK3 ITK RAPGEF3 FKBP4 MYH7 INO80 ULK4 HTR1B FBH1 PRPS1L1 PRKCD SEPTIN14 MTO1 MICAL3 NOL9
ABCC8 GLUD2 ULK1 SEPHS1 PRODH2 CAMK2D CIITA ABCD4 TRPM4 WRNIP1 GVINP1 PBK LHX4 GNL3L HELLS EPHA3 GTPBP2 ATP9B NIM1K G6PD RAB35 ABCA12 CYB5R1 RHOBTB3 SEPTIN8
UBE4B GRK6 KIF3C IPPK RHOF CARNS1 NRBP1 ARF5 ORC5 MAPK4 ABCA3 ITPR3 CDK17 HNRNPU FGFR1 MFN1 AKT2 MTHFS NME2 ACADM RAB5B TRAP1 DDX39B EIF4A2 MARK4
RPS6KA4 BLM HSPA5 KYNU ABAT DUS1L CHD5 TWNK EIF4A1 PKMYT1 GPD1L EEFSEC MOCOS PRPS2 MLH1 CDC6 CILK1 TTF2 KIF7 AK6 CNBD2 DCLK3 KIF24 STK38 SRR
TRIP13 VPS4A KIFC3 RAB6C ARL4D RAB13 CYP4B1 CHST12 KIF3A PRKAR1B DHX34 RAB41 DDX5 MAPK10 MTPAP ATP2B4 CHD3 PIM2 HYOU1 ME1 RIOK3 RIPK2 DNHD1 AK8 EHD4
MOK DAPK3 MICAL2 GLUD1 ATP13A2 MAPK9 TSSK6 AK9 NT5C1A MYO1A KIFC2 KIF22 PCK1 POLR2B NOS3 TUBB8 RAB3D HARS2 PDIK1L TNIK GUCY2D AK4 KIF23 POLD1 RAB26
NQO2 STRADA PHKG2 PRKD3 MYH10 MARS1 GNAI1 SLC6A3 CAMK4 LTK ATP5F1D ATP4A AGPS ATP2A3 TBCK CNGB1 KALRN MLKL RPS6KC1 UBB ACADS ABO SYN3 CLK1 EFTUD2
TUBB4A DAO AKT1 FICD ME2 PRKCB RHOT1 ATP8B4 RAB43 RECQL5 LONP2 NEK4 FGFR3 TDRD12 RASEF RND2 BMS1 NNT RAB23 PSMC2 HSP90AA5P CNGA2 ABCC2 RAB3A KATNA1
TREX1 BCKDK GNA12 MAT2A RAB44 GRHPR DDX60L FANCM DDX12P GTPBP4 LIMK2 EPHB6 SGK2 GAL3ST3 DYRK3 SPTLC1 ERBB2 PTK6 ABCC5 SRPRB RAP1B TUBAL3 TAP2 GAPDH MACROH2A1
XDH GBP5 CHD7 PFKFB2 RAN FTCDNL1 AURKC MELK RFC1 RUVBL2 GTPBP6 RAB9B EGLN2 PDE11A MYO1F COQ8A SRC RASL10B PHYKPL IKBKB ARF3 IFT27 ARL2 DDX6 DNAH17
TOR2A CAMK2B P2RY1 BMX NVL RAC3 IDH3A GIMAP5 ATP7B ROS1 SIRT3 CBLIF ABL1 DDX42 ACOXL ERAL1 DCAKD MCM6 P2RX5 ENPP1 DAPK2 MFHAS1 MAP2K6 PMVK DALRD3
PSMC1 TAOK2 ACADSB MAPK7 ERBB3 RPS6KB2 RRAS MYLK3 PDGFRB HTR4 EEF2K TUBA4A TK1 KCNJ1 DNAJA1 PTK2B ALAS1 SMARCA4 MBD2 NME1 NTRK3 CMPK1 TAP1 SRPK1 KIF12
CDKL3 SIRT6 MTREX TAOK1 ARL13A RIPK1 CLK4 CRYZ NAIP ATP2C1 GNA13 RPS6KA2 DRG2 ABCG1 CSNK1G3 EPHA4 HTR2C HSPA6 RASL12 HSPA1L TCP1 PNPO BTAF1 C8orf44-SGK3 GTPBP10
CRY1 MINK1 RAB11B CLP1 DDX47 EPHB2 P3H1 SDS MCM2 FLT3 TGFBR2 MAP2K2 ACTA1 STK40 MVK CSAD NDOR1 KIF13A ARF4 MUSK RAB36 SEPTIN6 LATS2 RFC4 KATNAL2
LATS1 ARL11 CDKL5 ACVR2A SMC3 MAPK15 NUAK1 STK4 SGK3 HSP90B1 RAB27A FPGS PARS2 KIF2A RHEBL1 PDXDC1 MTARC1 MAP3K6 MSH3 DHX29 CCT4 RAD54B MYO16 SGK1 DHX33
PDE4D PRODH MAP4K3 ARL8B GAL3ST4 OPA1 ALDH1B1 DHX38 RAB1C ATP6V1A ALDH1A3 RAB39B EIF2AK2 GAD2 SMC4 TRPM7 KIF14 MTG1 HK3 KIF2C CHD4 RSKR ATP1A3 NEK10 TOR4A
CDK20 WEE2 P3H3 IARS1 ETFDH RAB2A ACCSL MYH4 ZBTB4 HCK ATP10A SRPK3 MCCC1 GFM1 ALDH9A1 ABCF2 DNMT1 PAK4 DNM1L UCKL1 FMO5 PLK3 EIF5B SLC22A5 NT5C
GRK7 KIF4A DNAH7 NSF SIRT1 MKNK2 RAB7A KMO P2RX3 ATP11A NEK9 BDH2 ARL10 RAB27B MYO10 SHMT1 SKIC2 NME3 ACBD4 NUBP2 HK1 TOP2B PAN3 NEK7 PLOD2
NPR2 VRK2 TSSK4 PNCK SEPTIN11 TSSK1B MAPKAPK3 LRRK1 PNPLA3 PLK2 PIKFYVE DYRK2 ADORA1 DDX11 PSKH2 MAST4 KIF28P RTBDN MYO5C MCM9 CHEK1 CDK11A SEPTIN10 GBP6 RND1
IGHMBP2 HBS1L RIGI RAB34 TRIB3 KDSR EHD3 EGFR MTG2 MYLK AADAT HRAS PIK3R4 GIMAP4 GTPBP3 SEPTIN4 MLH3 RAP2B IDH2 ACVR1 DDX50 VARS2 UCP2 JAK1 ATP9A
DYNC2H1 MIEF1 PDK2 RAB24 MAP3K15 KIF21A PIM3 ATAD2B BRSK1 OAS3 CDK13 UCK2 HTR2A ACACA RAB20 ABCB4 PRKCG SAR1A PRKAA2 NUDT6 D2HGDH CHD1 TBK1 CTBP2 WEE1
NLRC4 VCP STK26 TEK CRYL1 IRAK4 PHKG1 MYO1C NOX1 GEM IDH3G HSPA13 KRAS PI4K2A KIF19 CAT ACAD11 MYH6 VWA8 PRKX SORD BRSK2 RAB25 KDM1A PTPA
TUBB3 TDRD9 DDX60 DHX9 SBK2 KIF1B PCCA ATP11C MAP2K7 ACBD6 MAP3K1 RAB42 HAO2 ACADL GSK3B CSNK1A1L GIMAP1 RMI1 RNLS MST1R AK5 PRKAR2A YARS1 DDX25 DHX15
RRAGC ERO1A DNAH2 DPYD DNAJA3 XRCC3 TUBB8B PANK4 REM1 DNAJA4 HKDC1 EIF2AK4 ATP10D ABCB7 HSPA1A ACOX2 ACVR1B KIF1C RET GAPDHS IFIH1 ABCC1 GSPT2 DNAH3 RAB33B
GALK2 SULT1A1 CHST15 ERCC2 TXNRD3 HSPA4L ATP13A5 REV3L DYNC1H1 PINK1 ACAD10 CAD MPPED2 MICAL1 TUBG2 SPTLC2 RRAGA GNAQ CCT5 GUCY2F RIMKLA
